splanchnocranium
Danio rerio, ZFIN single-gene phenotypes, by affected structure or process

Anatomical cluster that is the regional skeletal system of the jaws, hyoid and branchial arches.

Identifier: ZFA:0001216
Synonyms: pharyngeal arch skeleton; pharyngeal skeleton
Parent terms: is a anatomical entity; is a anatomical cluster; part of cranium
Child terms with annotated genes: pharyngeal arch 3-7 skeleton (404); suspensorium (239); mandibular arch skeleton (616); pharyngeal arch 2 skeleton (397); pharyngeal arch cartilage (484)
Aspect: zebrafish anatomy
Further genes annotated only to more specific terms: 754

Genes whose perturbation gives this phenotype (62):
- pcgf1 (polycomb group ring finger 1): (ossification delayed) pcgf1<ul1/ul1> (TU) ZDB-PUB-160722-2
- mmp14a (matrix metallopeptidase 14a (membrane-inserted)): (morphology) WT + MO4-mmp14a ZDB-PUB-080422-11
- s1pr2 (sphingosine-1-phosphate receptor 2): (bone mineralization disrupted) s1pr2<ko322/ko322> ZDB-PUB-150623-12
- sart3 (spliceosome associated factor 3, U4/U6 recycling protein): (malformed) AB + MO1-sart3 ZDB-PUB-070413-2; (malformed) AB + MO2-sart3 ZDB-PUB-070413-2
- tp73 (tumor protein p73): (morphology) WT + MO1-tp73 + MO2-tp73 ZDB-PUB-080422-7; (morphology) WT + MO1-tp73 + MO2-tp73 + MO4-tp53 ZDB-PUB-080422-7
- unm_b1182: (decreased size) unm_b1182<b1182/b1182> (TU) ZDB-PUB-070625-12
- nbas (NBAS subunit of NRZ tethering complex): (morphology) AB/TL + MO2-nbas ZDB-PUB-180622-45; (morphology) AB/TL + MO1-nbas ZDB-PUB-180622-45
- unm_tc4: (quality) unm_tc4<tc4> ZDB-PUB-060503-2
- dicer1 (dicer 1, ribonuclease III): (morphology) dicer1<sa9205/sa9205> ZDB-PUB-190308-12; (morphology) WT + MO1-dicer1 ZDB-PUB-190308-12
- unm_ta85d: (quality) unm_ta85d<ta85d> ZDB-PUB-060503-2
- fut8a (fucosyltransferase 8a (alpha (1,6) fucosyltransferase)): (lacks all parts of type mandibular arch skeleton) AB + MO1-fut8a ZDB-PUB-101115-20
- furina (furin, paired basic amino acid cleaving enzyme a): (quality) furina<tg419/tg419> ZDB-PUB-060503-2
- hcfc1b (host cell factor C1b): (malformed) WT + MO1-hcfc1b + MO4-tp53 ZDB-PUB-141005-7
- chd5 (chromodomain helicase DNA binding protein 5): (absent) WT + MO3-chd5 ZDB-PUB-150621-4; (absent) WT + MO2-chd5 ZDB-PUB-150621-4
- xylt1 (xylosyltransferase I): (structure) xylt1<b1128/b1128> (TU) ZDB-PUB-070625-12
- esr2a (estrogen receptor 2a): (morphology) WT + MO2-esr2a + MO4-tp53 ZDB-PUB-110110-11; (morphology) WT + MO2-esr2a ZDB-PUB-110110-11
- fscn1a (fascin actin-bundling protein 1a): (morphology) fscn1a<zd1011/zd1011> ZDB-PUB-150122-3
- unm_to259b: (quality) unm_to259b<to259b> ZDB-PUB-060503-2
- tln1 (talin 1): (skeletal muscle tissue development process quality) tln1<hi3093Tg/hi3093Tg>; cz3327Tg ZDB-PUB-180502-4
- hif1ab (hypoxia inducible factor 1 subunit alpha b): (malformed) WT + MO3-hif1ab ZDB-PUB-130708-3; (morphology) WT + MO4-hif1ab ZDB-PUB-180722-24
- unm_to219: (quality) unm_to219<to219> ZDB-PUB-060503-2
- unm_tf214f: (quality) unm_tf214f<tf214f> ZDB-PUB-060503-2
- fam20b (FAM20B glycosaminoglycan xylosylkinase): (structure) fam20b<b1127/b1127> (TU) ZDB-PUB-070625-12
- edaradd (EDAR associated via death domain): (absent) AB/TU + MO1-edaradd ZDB-PUB-150703-13; (absent) AB/TU + MO2-edaradd ZDB-PUB-150703-13
- unm_tm42d: (quality) unm_tm42d<tm42d> ZDB-PUB-060503-2
- edn1 (endothelin 1): (quality) edn1<tf216b/tf216b> ZDB-PUB-060503-2
- mymk (myomaker, myoblast fusion factor): (morphology) mymk<mb14/mb14> ZDB-PUB-181127-56
- hinfp (histone H4 transcription factor): (hypoplastic) hinfp<hi286Tg/hi286Tg> ZDB-PUB-131121-26
- hdac4 (histone deacetylase 4): (morphology) WT + MO6-hdac4 ZDB-PUB-180418-5
- lbh (LBH regulator of WNT signaling pathway): (malformed) WT + MO1-lbh ZDB-PUB-140923-26; (malformed) WT + MO2-lbh ZDB-PUB-140923-26
- bcl11ba (BCL11 transcription factor B a): (malformed) WT + MO1-bcl11ba ZDB-PUB-161215-12
- unm_ty7c: (quality) unm_ty7c<ty7c> ZDB-PUB-060503-2
- gnptab (N-acetylglucosamine-1-phosphate transferase subunits alpha and beta): (malformed) WT + MO1-gnptab ZDB-PUB-150926-4
- hspa8 (heat shock protein 8): (malformed) hspa8<ouc9/+>; hspa8<ouc8/ouc8>; hspa8<ouc7/+> ZDB-PUB-221018-40; (malformed) hspa8<ouc9/ouc9> ZDB-PUB-221018-40; (malformed) hspa8<ouc9/ouc9>; hspa8<ouc7/ouc7> ZDB-PUB-221018-40; 1 more
- fsta (follistatin a): (hyperplastic) WT + MO1-fsta ZDB-PUB-121206-47
- tapt1b (transmembrane anterior posterior transformation 1b): (immature) AB + CRISPR1-tapt1b ZDB-PUB-150916-17
- smad5 (SMAD family member 5): (malformed) smad5<m169/m169> (AB) ZDB-PUB-970210-31
- plcb3 (phospholipase C, beta 3 (phosphatidylinositol-specific)): (quality) plcb3<tg203e/tg203e> ZDB-PUB-060503-2
- vclb (vinculin b): (morphology) vclb<gd4Gt/gd4Gt> ZDB-PUB-160901-2
- pdgfaa (platelet-derived growth factor alpha polypeptide a): (morphology) WT + MO2-pdgfaa ZDB-PUB-180722-24
- itga5 (integrin subunit alpha 5): (quality) itga5<b926/b926> (AB) ZDB-PUB-060503-2
- ttc19 (tetratricopeptide repeat domain 19): (morphology) WT + MO1-ttc19 ZDB-PUB-190822-12
- pax1b (paired box 1b): (hypoplastic) AB + MO1-pax1b ZDB-PUB-140321-46
- shoc2 (SHOC2 leucine rich repeat scaffold protein): (ossification disrupted) shoc2<uky101/uky101> ZDB-PUB-181018-7
- snapc4 (small nuclear RNA activating complex, polypeptide 4): (morphology) snapc4<m1045/m1045> (AB) ZDB-PUB-120416-6
- mmachc (metabolism of cobalamin associated C): (malformed) WT + MO1-mmachc + MO4-tp53 ZDB-PUB-141005-7
- hmgcrb (3-hydroxy-3-methylglutaryl-CoA reductase b): (morphology) hmgcrb<s617/s617> ZDB-PUB-160805-4; (decreased size) hmgcrb<s617/s617> ZDB-PUB-160805-4
- runx3 (RUNX family transcription factor 3): (aplastic) WT + MO1-runx3 ZDB-PUB-121206-47
- polr1a (RNA polymerase I subunit A): (cartilage element decreased distribution) polr1a<hi3639Tg/hi3639Tg> ZDB-PUB-180512-7; (morphology) polr1a<hi3639Tg/hi3639Tg> ZDB-PUB-180512-7; (lacks all parts of type ceratobranchial cartilage) polr1a<hi3639Tg/hi3639Tg> ZDB-PUB-180512-7
- unm_to274: (quality) unm_to274<to274> ZDB-PUB-060503-2
- alcama (activated leukocyte cell adhesion molecule a): (decreased length) WT + MO4-alcama ZDB-PUB-101122-3
- grhl3 (grainyhead like transcription factor 3): (hypoplastic) WT + MO2-grhl3 ZDB-PUB-140611-1
- plk1 (polo-like kinase 1 (Drosophila)): (hypoplastic) plk1<hi1856Tg/hi1856Tg> ZDB-PUB-131121-26
- pdgfra (platelet-derived growth factor receptor, alpha polypeptide): (morphology) pdgfra<smh1300Gt/smh1300Gt> (TU) ZDB-PUB-170209-18
- sox9a (SRY-box transcription factor 9a): (absent) sox9a<hi1134Tg/hi1134Tg> ZDB-PUB-150926-4
- unm_tl205: (quality) unm_tl205<tl205> ZDB-PUB-060503-2
- bcs1l (BCS1 ubiquinol-cytochrome c reductase complex chaperone): (morphology) WT + MO1-bcs1l ZDB-PUB-190822-12
- zbtb11 (zinc finger and BTB domain containing 11): (malformed) zbtb11<gl11/gl11> ZDB-PUB-170407-2
- tmod4 (tropomodulin 4 (muscle)): (malformed) tmod4<pc20/pc20> ZDB-PUB-141008-5
- unm_tj214: (quality) unm_tj214<tj214> ZDB-PUB-060503-2
- cnbpa (CCHC-type zinc finger, nucleic acid binding protein a): (morphology) WT + MO2-cnbpa ZDB-PUB-140826-5
- scxa (scleraxis bHLH transcription factor a): (skeletal muscle tissue development decreased process quality) scxa<kg170/kg170> (AB) ZDB-PUB-190518-9; (skeletal muscle tissue development decreased process quality) scxa<kg170/kg170>; hu5910Tg (AB) ZDB-PUB-190518-9; (tendon development decreased process quality) scxa<kg170/kg170>; hu5910Tg (AB) ZDB-PUB-190518-9; 1 more
